Organism: Mus musculus
Source: Enrichr library ESCAPE
Set type: gene sets from embryonic stem cell studies: binding targets, perturbation responses, interactions and screen hits
Resource: http://www.maayanlab.net/ESCAPE/

Genes (16):
ACL6A, Actb, Actg1, Actg2, Brd8, CPIN1, Dmap1, Ep400, Epc1, Epc2, Hdgf, Ing3, Ldha, MO4L1, Trrap, Vps72

Set: Protein TIP60-20946988
Study: PMID:20946988
